Organism: Mus musculus
Source: Enrichr library Allen Brain Atlas
Set type: genes expressed above or below the brain average in a brain structure
Resource: http://www.brain-map.org/

Up-regulated or higher (301):
Abca9, Abhd12b, Acsl3, Adamts15, Adamts19, Adarb1, Adarb2, Adgra1, Adgrf5, Afap1, Agfg1, AIM1, Akap10, AKR1C4, Akr1e1, Amotl1, Anapc7, Angptl2, Ankrd34c, Apbb2, Arhgap28, Arid5a, Arl3, Arl5c, Arsa,
Atg4a, Atp11c, Atpaf1, Atrx, Atxn1, Avpi1, B4galt5, BOD1L1, Bok, C17ORF85, C2ORF88, C9ORF142, Cacna1c, Cacnb2, Cacng5, Camk1d, Capn10, Cbx4, Cbx8, Ccdc134, Ccdc136, Ccm2, Cd3d, Cd8b1, Cdyl,
Cetn1, Chrna4, Chrnb2, Chst8, Clmn, Clpx, Cnksr3, Cntn4, Cpsf3, Creg1, Crybb3, Cthrc1, Ctnnbip1, Ctnnd1, Cwh43, Ddah1, Ddhd1, Depdc5, Cit, Dnaaf19, Drd3, Ehbp1, Elmo1, Eml1, Eml3,
Enah, Entrep1, Epn3, Epo, Ero1b, Esyt2, Extl3, F2r, Fads6, Fah, Fam110b, Fam163a, Fam20c, Fancl, Far2, Fem1c, Fez2, Fgd3, Fhdc1, Fign, Flnb, Foxi3, Fras1, Frmd4a, Fryl,
Fzd6, Gabra4, Gabrd, Galnt17, Galnt5, Gbe1, Rgs16, Gdf11, Gdpd5, Ggt7, Gjc1, Glipr2, Glrx2, Gpc1, Gpr12, Gpr4, Grid2ip, Grin2c, Grk5, Grm1, Gss, Gtf2ird1, Gzma, Heg1, Hexim1,
Hmmr, Homer2, Hrh3, Iah1, Ifnb1, Ift57, Inpp4b, Inpp5a, Irag1, Irs2, Itgb1bp1, Iyd, Kcna4, Kcnc2, Kcnip4, Kcnj12, Kcnq3, Kdm3b, Khdc4, Kitl, Krt18, L1cam, Lamp2, Nrl, Lef1,
LHFP, Lrrtm1, Lrtm2, Marco, Mical2, Mif4gd, Mmp15, Mrps28, Mybph, Myh13, Myo1b, Myo5a, Nek1, Nfe2l3, Nkd1, Nr2f1, Nrip3, Nt5dc3, Ntng1, Nup37, Oas2, Ogfrl1, Ogg1, Olr1, Opn3,
Osbpl3, Osbpl5, Pakap, Palld, Paqr8, Pcdha1, Pcdhgc3, Pde7b, Pdp1, Phactr2, Phactr4, Phlpp1, Plcb4, Plekha7, Plekhg1, Pou5f2, Ppard, Ppfibp1, Ppp2r5d, Ppp4r4, Prdx5, Prkcd, Prkch, Prkg2, Prox1,
Prss27, Prss37, Ptar1, Ptger3, Ptpn3, Ptpn4, Ptpn7, Rab37, Rab4a, Ramp3, Rasgef1b, Rasl11a, Rassf3, Rell1, Retreg1, Rgs8, Rhobtb3, Rhou, Rims2, Rims3, Rmi1, Rora, Rorb, Rrad, Rreb1,
Rrp9, Rttn, Samd5, Sash1, Scube2, Sdk2, Secisbp2l, Sema6a, Senp8, Septin10, Setd7, Sh3d19, Shank3, Shc3, Shisa6, Shisal1, Sik3, Slc11a1, Slc12a8, Slc25a37, Slc29a1, SLC35E2B, SLCO1B3, Slco2a1, Slitrk6,
Snapc5, Socs6, Spock3, Sptlc2, Srgap1, Srxn1, St3gal4, Synj2, Syt9, Tafa4, Tbc1d14, Tbc1d25, Tcf7l2, Tekt5, Tfcp2l1, Themis, Tiam1, Tlcd4, Tln2, Tmem131, Tmem163, Tmprss3, Tnnt1, TP63, Tpd52l1,
Trpc3, Trpm2, Tspan11, Tspan14, Tspan33, Tspan9, Ttc19, Unc45a, Uros, Vangl1, Vash2, Vav3, Vipr2, Vsig8, Vwc2, Wfdc9, Wnk2, Wnt3, Xylt2, Ybey, Zdhhc22, Zfhx3, Zfp804a, Zmat4, ZNF585A,
Zscan21

Down-regulated or lower (300):
Ssh2, ZNF483, C8ORF58, Dip2c, Col11a1, Wwp2, Hdac7, Gcnt2, Ndst4, Ntn1, Pfkfb4, CXORF66, Oxa1l, Cripto, Slc19a2, Smurf2, Insl5, Ets2, Ppp1r7, Mboat7, Rgs10, Gtf2h2, Insyn2a, Galnt2, Pax9,
Rgs1, Stx19, Cadps2, Crh, Eif3k, Atic, Slc7a5, Mlc1, Sfrp1, Dhrs7, Vamp4, Aimp2, Ambn, Ints8, P2ry10, Birc5, Lrrc58, Trpc5, C12ORF43, Cdc7, Mpp4, Rprm, Onecut2, Acp6, Ubr1,
Il1rapl2, Vav2, Ppm1d, Serpini1, Ctbp2, Lhx4, Slit2, Det1, Slc26a8, Lrrc55, Cygb, Cacna1e, Aox1, Gmip, Mthfd2, Gtf2a2, Asphd2, Fcho2, Tulp4, Ephb3, Tor1a, Pigp, C19ORF44, Smg5, Ppil1,
Rab3b, Etfb, Tmco1, Adam33, Gfus, Hps4, Ano9, Igf1, Slc22a5, Pals1, Ccdc83, Sla, Btk, Slc9a5, Rcan1, Pex11b, Rabl3, Cdkn2c, Rhpn1, Tle1, Nynrin, Cimap1c, Arhgef15, Ndufaf2, TAS2R7,
Slc9a9, Fxyd6, Rps12, Doc2a, Pgc, Gpr26, Col5a2, Ido1, Cblc, Slc39a9, Fundc1, Slc6a1, Sox5, Phf6, Ptch1, Pkd1l2, Tram2, Arhgap33, Ephx1, Lrrc34, Atp2b4, Ptpru, Rftn1, Rps19, Hspa14,
Kcnv2, Pabpc4, Glcci1, Greb1l, Eml5, Tmem117, Spns2, Trerf1, Atp8a1, Cfap68, Fads1, Ctsk, Peli1, Adamts12, Crocc, Reln, Brd8, Pde4b, Prr9, Pgr, Rpp21, Ssbp3, Gpr171, Vkorc1, Timp1,
Col9a2, Vangl2, Pgrmc2, Rnps1, Ebf1, Kcnc4, Mrap2, Fhad1, Neurl1a, Ebf4, Scgb3a1, Col6a1, Dcbld1, Iqsec3, H13, Sv2c, Eid2b, Panx1, Rhoq, Trpc4, Peg10, Rpl37a, LGALS9B, Ctdspl, Dscam,
Atp6v0a4, Pdia4, Galc, Rpap1, Tpbg, Cnr1, Pgd, G6pc1, Marchf4, Zfp518a, Mest, Sh3pxd2a, Cntnap4, Cmtm7, Kcnt1, Sorcs1, Gmppa, Alcam, Psapl1, Dab1, Chst15, Rrm2b, Stard3nl, Lama3, Ctss,
Fosl2, Tmem131l, Adcyap1r1, Lmna, Tmem37, Icam1, Phyhipl, Nucb1, Katnal2, Tfap2b, Asl, Grem2, Ssbp2, Penk, Slc25a24, Ifi204, Cxcl10, Tmco4, S100a10, Pak6, Pigf, Psd, Cog5, Tmem219, Atf3,
Tspyl5, Cpne6, Cdkn1a, Rps10, Slc7a14, Snx5, Zfp711, Svop, B3gnt2, Nxn, Tmem91, Erp29, Nrp2, Pid1, Ccdc15, Srgap3, Lztfl1, Rapgef4, Ryr2, Dmbx1, Elfn1, Zfp82, AKR1C3, Frem2, Slc5a3,
Coq4, Uck1, Foxb1, Akr1d1, Xbp1, Nsmce1, Rfx3, Pla2g2c, Rsu1, Pfkfb3, Lair1, Nedd9, Layn, Slc67a2, Tmem44, Rabgap1, Axl, Fbxl19, Dkk3, Parm1, Gpr85, Ccn4, Ngef, C1ORF115, Neu2,
Fbn1, Lrrc4b, Mob3b, Klhdc8b, Tmem185b, Aldh1l2, Tlr8, Syn3, Erap1, Lysmd3, Ccr8, Afdn, Hunk, Hcn1, Vps26b, Lman2l, Flrt3, Rbbp8, Dennd3, Garin5a, Radil, Agfg2, Ankfn1, C1galt1, Acat2

Gene set: ventral nuclei
